Organism: Mus musculus (genes given as human orthologs)
Source: Harmonizome dataset Allen Brain Atlas Adult Mouse Brain Tissue Gene Expression Profiles
Set type: tissue
Association: gene-tissue associations by differential expression of gene across tissues
Measurement: gene expression by in situ hybridization

High expression (1484):
KERA, ME2, FBP1, RAB38, USP16, EMP3, RPS6KB2, CRIP3, CYP3A5, ISL2, FTSJ1, NMRK1, GTF2I, ALDH1L1, BEX4, CYP39A1, PAX9, IL17RB, P3H1, MEIOC, VWA5A, EMG1, USP1, REEP3, SLC26A6,
LOXL3, ALDH9A1, SMAD2, MUC13, FOXRED2, SARDH, SFXN2, DNAJC24, FXYD5, AQP7, IL6R, EDAR, DNAAF6, PILRA, RBM11, TNK1, NCSTN, CMKLR2, ADAMTSL4, RNF40, HGFAC, SNF8, SEC31B, NUPR1, PELI2,
CPN1, NYX, DHPS, PLEK2, ECHDC1, EMCN, KIF22, FGFR4, USB1, FRG1, RLBP1, PLA1A, SPATA4, GRHPR, DDX47, UGT2B28, NUTF2, DES, F3, ANXA13, CLCC1, ALKBH3, OSBPL2, TREX1, MPO,
SLC35F6, RSU1, RAD51B, DDI2, WNT6, VTN, APPBP2, FCRL5, HLA-DQA1, UNG, APOC4, METTL21A, CANT1, BICRA, TIMM50, IL38, HHAT, TMEM161B, SERPINB8, SAA2-SAA4, DCPH1, PLEK, METTL9, HDC, PLEKHF1,
AHNAK, UGT1A3, HADH, SNCAIP, RNF185, NR4A2, NIF3L1, DEGS2, IDO2, RAD51AP1, SDS, ARSK, CDO1, PACRGL, CINP, CCDC6, CD300E, CLRN3, TMEM106A, LIAS, HCK, TUBB2A, PCBD1, TLR6, KRCC1,
FOXJ3, SYNGR2, GET4, CD79A, TMEM38B, LANCL1, PANX3, PIWIL4, TMEM97, ITGA10, DENND10, COX16, PABPC4, ZNG1A, ZNF658, IL18BP, FOXS1, MSI1, MSRB2, MED27, GFPT2, XXYLT1, ALPI, ABHD14B, ING4,
AAR2, GLE1, CWC25, CETN3, DHFR, ARPC1B, RNF170, CCL22, CD302, NHLH2, ARMC8, TMEM253, MOGAT2, SERPING1, FBXO32, PIEZO2, YIPF7, GNAS, PLBD1, C1orf198, GGT1, PRR5, CFAP58, SLC15A2, PDIA5,
RHEBL1, IGF2BP3, OR51T1, MND1, RBPMS2, NOC2L, LTB4R, SMPD2, CXCL17, POU2AF1, ARHGAP17, MAPKAP1, DDX5, CAPN9, FASTKD5, G3BP1, GLMP, ABHD5, WASHC1, AMACR, MEPCE, TNXB, RFC4, DNASE2, TFAP2D,
ATG7, PTS, AKR1B10, GHRHR, SLC5A2, TMEM53, CHGA, ACTL7B, MST1, BAIAP2L1, NUCB2, FARS2, IPO4, GNB1L, AMDHD2, FIBP, PPCDC, CXCL13, COMMD3-BMI1, TNFRSF11B, BTN2A2, TOX4, DDX20, ALDH18A1, KIN,
CDC42EP5, CHAD, SPAG11B, PLA2G15, STAT5B, MYO1E, AAAS, PABPC4L, MYBPC2, GAST, MTHFD2, ARG1, PSMG2, CDK18, MAGEB16, ESCO2, P3H4, FTCD, SCNM1, ADH7, RNASE4, VPS16, MKRN1, PKIG, CDX1,
POLD2, RPL12, PUM3, MTMR10, JADE1, C19orf47, XRCC4, ZNF275, CHRDL1, RPS6KL1, CENPF, DCDC2, MCMDC2, LMBR1L, MRPL24, DAXX, BCAT2, SERP1, ELOVL3, PDGFRB, PARVG, CYP2E1, PLCD1, STMND1, NUDCD2,
CHD4, ADAMTS2, CDC16, FMO1, RPS13, YTHDF2, CAV1, BUB3, HACL1, HMG20B, TMEM176A, RIPPLY3, MYOF, L2HGDH, TM9SF4, OAZ1, RGS7, ALOX15, RTCB, ASB5, CD1D, LGALS9B, HEMGN, VKORC1, HAUS8,
MYLK, LAP3, TYK2, ACRV1, CSNK1E, FOLR2, LIN28B, TMC6, SYTL4, TMEM209, GTF2H1, KIF17, USP50, ZFAND2A, KATNBL1, STEAP3, EVA1A, LSM2, PLSCR1, ZNF518B, MRM3, RIOK1, CRIPTO, OR7A17, RASGRP3,
SLC25A21, HOXD10, HAO1, TPMT, OR6S1, UBE2Q2, DRAM2, FREM2, PTPN22, MZT2A, PHOSPHO2, ELL, LRRC40, ALDH2, ZNF664, GLIS2, ENG, CLDN10, CYP26A1, PPP4C, IFIT1B, SRBD1, SAV1, UCK2, CCNB1,
SYNPO2L, KCNJ8, OCSTAMP, TMEM165, SKAP1, CD247, BCKDK, PARP9, MKNK1, QPCT, ARF6, HOOK3, C8orf33, RFX1, BPIFA1, AKT1, NR1H3, TOP1, MBL2, TMPRSS11D, CCN4, LTF, SLC28A2, GOLT1B, ANGEL2,
CPXM2, GRHL1, CCDC181, FANK1, SLC5A11, C1GALT1, JAML, GFI1, PLA2G2C, TRIM31, PNN, CIDEB, LRRC66, RAI14, C4orf33, RECQL5, C11orf24, ZBTB48, ZFP36, EPHA8, TMEM144, UNC119, COL5A2, ARHGAP21, TAC1,
ACCS, SGSM1, ABHD4, BNIP2, FLYWCH2, CCDC106, COX7A2L, HAUS4, TMCO4, WIF1, FBXO43, TXNRD2, KRT14, MEOX1, BEND5, RD3, ALPG, CD96, FBXL5, METTL18, STN1, BIRC5, CRP, IL21, FABP5,
PHAX, RIMOC1, ZC3HC1, CHPT1, SIGLECL1, CRABP2, GPAT2, BSPRY, SPON2, PCTP, TMEM79, RNF135, TMEM45B, AEBP2, RCAN1, NFIL3, ADCYAP1, CCDC182, CDCA3, CDKAL1, HARS2, BMP15, ZHX2, ABHD16A, PFDN2,
GRIN2D, SLC17A2, TMEM218, RBM4, DAPL1, PRKAB1, CEP41, GRINA, MATR3, KDM4B, TOP3A, SECISBP2, IL2RB, ADRB2, COMMD5, BTN1A1, PUF60, BSX, SLAMF7, DDIT4L, CHTF18, GTF2A2, DMWD, SPRTN, GTPBP10,
CREB3L3, GFI1B, PKD2, SLC6A11, ACSM4, FABP3, ATP6V0A4, MATCAP2, RASSF7, INO80C, ZC3H8, CANX, CHRM5, VMA22, EMC3, SLC25A24, KIF18A, CELA1, MATN1, CP, SLAMF9, SOFU1, ACOXL, ZBTB24, ITLN1,
HSPB7, OLFML1, NLE1, RPP21, FBLN1, ZNF276, DRC4, SLC30A5, NAPRT, TNRC6A, GPRC6A, KHSRP, MYO1C, RBMX2, P2RX7, SCARA5, RRAS2, FASLG, PLPP5, RSBN1L, KDF1, TP53BP1, LDB1, GRAP2, SLC7A6OS,
DPM3, PADI6, RWDD2B, ARL2BP, NKIRAS2, POLR2H, FBXL4, HGD, TEX11, ZNF711, MMP3, ARID3A, STX2, USO1, SLC6A20, EBP, ARHGAP22, SLA2, ATF3, IMPG1, SLC18A2, RABGAP1L, CD86, IKZF1, LAT,
CORO1C, TIGD3, P2RY10, MYL12B, ZNF618, PELI1, LRRN4CL, NFYC, KYAT1, HUS1, TIPARP, TMPRSS7, TCEAL6, BID, RASSF6, SOCS4, MIER2, ZDHHC4, TADA2A, MIB2, KIF24, HEATR6, TMT1B, FCGR2A, FREM1,
EFCAB5, UGP2, NADSYN1, TRMT1L, FGL2, IGF2BP1, LRRC10, DHRS7C, CD3G, FBP2, SLC16A10, CAPNS1, CDC20, CHST7, CCDC93, WDR55, CD81, SMC2, SRSF11, FBXO8, BCS1L, STK11IP, GTF2E2, ADI1, PLSCR4,
UGT1A4, CUL7, RERE, B3GNT3, ZNF395, MORN3, GBP7, ABCC12, KIF2C, PJA1, PGM2, GAS1, CBX2, TGS1, DUOXA1, TRIB3, INHBC, IDNK, NPHS2, GPN3, SLC25A35, FASTKD4, DMTF1, NXNL1, IRGC,
TIPIN, TAC3, GTF2IRD1, SLC35A1, TOP3B, DENND1C, BIK, SNX9, FLII, ZNF623, STYXL1, FKBP6, SLC1A4, ASB9, RPS23, PDK4, LMF1, SLC4A1, SNX11, ICAM2, BRI3, DPH6, SYCN, EVL, USP21,
FIBIN, F10, RFX6, MYCBP2, MAGT1, GSTA3, CCNB2, FKBP9, AP5Z1, GPX7, CMTM8, ACSS1, FAM199X, MCCC2, HSP90B1, STX12, TWSG1, TRMT6, TKT, CST8, EGF, CNTD1, RAB27A, CACUL1, ZNF2,
MCM2, SCPEP1, MMP9, RPL6, CD320, APOF, NCAM1, PIGP, CPE, CYTIP, SMTN, HYAL1, CENPO, RHBDF2, RBM17, TCEAL7, GPR4, GATC, CTBP1, NOP9, IMPA2, PRKAG2, CLDN8, RBP3, FAHD1,
TXNDC11, RIPK3, CSRNP1, CTSK, PSKH1, LILRA5, DNAJB12, DOCK7, LGALS3, MYH14, RHOG, WFDC1, DERA, ZPR1, MIOX, CCDC127, MAD2L1, LRIT1, MTMR4, ANXA4, SLC25A20, NIPSNAP3A, NUP155, ZNF410, CDC73,
NKAIN4, SGSM2, ZDHHC19, NUP42, PTDSS2, LSM10, HTR3B, TMEM11, NDUFA12, CMSS1, DRAM1, SET, CD200R1, ODF4, EVI2B, ISG15, SBNO2, HDGF, U2SURP, GBP6, NICN1, TMEM120A, TEX44, MGAT1, KLK3,
CELA2A, CD74, DNASE1, THBD, CARHSP1, DPEP1, SSBP4, CDK7, PDE4B, NLRX1, BTC, SUSD1, ZCCHC24, INSL5, RNF212, CFB, SLC38A7, GEMIN4, INTS9, KICS2, MPZL2, PHF23, POLR2D, RTN4RL1, ANKRD49,
PCDHGA12, PHF12, FAAP100, BTD, C1QL4, OASL, BCL2L10, PNPLA2, EAF2, ASPDH, SLC46A3, ARR3, SLC7A5, ATXN10, AIMP2, ART4, PRSS23, PXMP4, DUSP29, TRAPPC6B, MEGF6, BUB1, ATP11B, NPFF, ACTR5,
MEF2B, SERPINA6, EMILIN1, RPAP2, ANO1, DBR1, RCBTB2, PDLIM7, CNGA2, SNU13, SERPINB4, WIPF2, SPACA3, FAM178B, RIPK1, NIT2, RIN2, CCRL2, ABCG2, NKG7, ARHGAP24, IL13RA1, PDE6A, RETSAT, HES7,
RHOJ, MS4A6A, ITPKC, OMA1, POLE2, DUSP19, MRPS18B, PLEKHO2, RNF144B, ZFYVE19, MAPKAPK5, LHFPL1, CRTAP, CCDC77, EIPR1, PCDHB14, CNPY4, RPL8, IL2RA, SECTM1, TSLIG2, ZFP42, HOXB1, RCC1, ERLIN2,
GPX6, FAM167B, MYPN, LARS2, DCBLD1, SHQ1, UBE2A, TRIR, CDK2AP1, PPP1R14D, EXOSC7, EFCAB7, MYOZ1, LIG1, CYP1B1, CCNE2, PRMT6, TM4SF4, CARD19, FAM114A2, ESRP1, SCYL1, TRAFD1, ZCWPW2, THAP2,
TTLL12, USP20, IL22RA1, MAPK9, MAFG, CD7, BDNF, CYREN, SLC31A1, LHFPL4, HSF2, LAMB2, RASSF4, AIRE, CCL21, HSD3B1, PDE6B, SUPT16H, MGARP, ARL6, TGFBR1, RNASE2, ADAT2, AK3, SEMA4A,
SPATS2, CDH3, LOC81691, CCS, TIMP1, C1orf35, H2BC10, EPHX1, TRIM39, GET3, OXA1L, ADAMTS15, METTL21C, OSGIN1, CYP1A2, MCTP1, MS4A7, ANKAR, FGL1, ZNF205, GPR34, MCRS1, GABRB1, GHITM, RAB24,
SRD5A2, PCSK1N, MOGAT1, SFT2D2, TMA16, HFM1, LMAN2L, PEAR1, AQP3, DCXR, TGFB1I1, TMEM125, RPUSD1, COL9A1, PROKR2, FGG, AKNAD1, PIGF, SLIT2, SEC22A, ZNF780B, NRSN2, PROC, GCGR, ACP2,
PEX11G, C1QTNF6, EML6, DCAF12L2, AGTR1, BGN, NDST2, PRDM9, PDZK1IP1, AADAT, ECE1, KASH5, MAST2, TDRD3, EDEM1, ARHGAP9, ZNF354A, LDB2, CORO1A, SCRG1, DBNL, HIP1, ENOX2, TAT, TGM6,
NEK5, CDC14A, SPACA4, SPTSSB, C2orf42, NRROS, RPA3, DND1, LSM1, TXNDC16, ARL10, FAM89B, CFAP68, MOSPD1, RGS1, SOD3, TMEM196, CST7, MYOC, CXCR1, PHEX, CLNK, COMMD10, FAM161B, ZNF346,
DPH7, BLTP3B, RAB39A, EPCIP, STMN3, MTSS2, PLA2G4A, NDUFV3, TMUB1, NPR2, WDR6, MAP7D3, TIFAB, LOX, NT5C3A, NSMCE1, MAB21L3, PLA2G1B, MACROH2A1, TAP2, FBXO2, EHHADH, WEE2, PMS1, RPS4Y1,
HSPA14, ARHGEF2, GSTP1, THUMPD1, CES4A, NALF1, CD300C, FAH, CCN5, PPM1G, UCHL1, COL4A5, P2RX2, TEX46, RIDA, SPEF1, CFAP418, TXN2, AIF1L, CYB561D2, DHX34, MRPS18C, MTARC1, LMTK3, BLOC1S3,
ETFDH, GABRG2, TDRD7, MAIP1, TMTC4, CACNG1, DLX1, AFF4, MARCHF1, KLHDC8B, TRIML1, DNA2, GBP4, ZC3H12A, GINS4, CYP4F12, SLC61A1, PFDN5, COL19A1, MYCBPAP, FABP12, PROM2, PLEKHF2, GPR62, SPRYD3,
KCNV2, SENP6, EPB41L1, NFKB2, GPR162, NTMT1, SASS6, RNPS1, EMC6, MAPKAPK3, ZFAND3, RASSF1, RPP25L, CWC15, PPEF2, C2orf76, KRT25, DYDC1, PIPOX, PRSS50, RNASE10, TAPBP, CCDC51, DNAJC16, MFSD6L,
WBP1, BCAN, ACER3, C12orf71, EPB41L5, EARS2, TNPO3, ALG9, RNF38, OR51A7, MRC1, CYP4F8, ZBTB11, PSMG3, ZNF263, FBLN5, GALNT13, GMPR2, SLC47A1, OLFML2B, OSTC, CPLX4, RAB8A, JPH2, STAMBPL1,
APOC2, SCP2, SH3YL1, LZTFL1, SMIM14, ARPC1A, CD180, CFAP77, CDK20, ZC3HAV1, NEUROG3, AVPR2, SLC16A14, CTSS, VNN1, ZG16, UPK1B, METTL14, CAMK2G, SMG5, TJP1, TMEM168, BORA, TOR1B, C5AR2,
MLC1, HOOK1, BET1, COL4A1, ADM, EYA4, PAFAH2, HIF1A, RYR3, TUBG2, F13B, USP19, MED7, PARD6G, SIGLEC1, RBP1, MAP3K8, DTX3L, RBM28, SH2D1B, AFM, CPSF3, MATK, SSPN, TMEM205,
LEFTY1, CMTM3, GRAMD1A, BCL2L12, DNAJC11, ANXA10, TRMT11, UBE2T, BARHL2, TBCE, TAS2R40, ZSWIM3, VWA1, CMC2, FGF21, ENPP1, SLC15A1, FAM76B, CHRAC1, CCDC116, NR2E3, MACROD1, CASTOR1, PKP1, GCLC,
PTPRO, IRAK4, MRGPRX3, ANAPC4, BRD8, GPR174, RRP36, SPMIP5, DNAAF11, GPA33, GJB2, BRCA2, ANGPTL3, STK32A, SLC25A27, CHIC2, B3GALNT1, LRRC42, ACOT9, GYS1, FGB, NLRP3, CALML5, DYNLT4, SERPINA1,
TLCD3B, NFASC, STARD7, RBM47, CSNK1G2, TOR4A, CASQ1, LSM4, TAS2R14, SH3KBP1, IGSF6, SLC16A5, ZNF267, MORC4, DNAAF2, TEK, USE1, SPAG1, PCBD2, EDN3, TINAGL1, HOXA10, TAPBPL, C19orf25, DMTN,
FOXA1, ZNF208, MPG, NAT1, GNGT2, TAS2R60, METTL2A, MZT1, RHBDD2, UPP2, RIC8A, LZTS3, OR7C2, CDKL4, BAIAP2L2, CLDN6, NUFIP1, TNFSF13, OXGR1, CMBL, SLC25A32, DTD2, LRRC45, PER3, MRPS21,
ARHGEF17, DCK, SRD5A1, CSHL1, OR1L6, RAD54L, SLX4, MBOAT2, DPYSL5, NAB2, TRIM28, TNFRSF17, PFN4, CNTROB, SELP, TM9SF1, CCDC122, OAS1, BRD3, WDR31, MOSMO, NTSR2, IGBP1, FBXL8, TEX12,
SYK, CDC42EP2, ANGPTL7, MAPK12, BANF2, PPIH, NIPAL2, UBL5, KAT8, CYP7B1, GPR37L1, TMEM120B, GPN2, RETN, SDCBP2, LYZL1, CAV3, DKKL1, SCAPER, GIGYF1, MAGEA11, AARSD1, MLPH, GAN, SYNGR4,
GPC4, RNF180, RNF139, RAPGEF6, C9orf152, WFDC9, PGM1, TMEM63A, EPPK1, MCRIP2, TTC3, DNAJC5G, PMEL, LAIR1, SLC7A6, DCAF13, CENPE, COL6A2, IL2RG, LSM14A, EXOC6, RALGPS2, SMARCA2, IL17B, AGPAT5,
JPT1, NLRP5, HMGCLL1, GTF2F2, AMBRA1, TMED10, KREMEN1, NANP, EIF2B2, NECAP2, CCDC54, EXOSC5, NOL11, DMRT3, GPR142, ZC3H12D, PITX2, MELTF, CLDN12, REXO2, LITAF, SMURF1, LIPH, ADAMTS1, SNX20,
MCOLN2, RPL7L1, HYCC2, HSD17B10, PTGR1, FXR2, MEP1A, VIL1, SFRP1, NUDC, CLN3, ZBTB49, C1orf50, RGS3, MED31, TWIST2, STAB1, FZD6, PDIK1L, IDI1, TMED3, DEPDC1, SNAPIN, TBC1D25, MUSTN1,
SELL, WBP4, COL16A1, RAD51D, SCGB3A2, HSPA2, GSK3B, DCTN2, MATN4, RPS20, COX7A2, BPIFA3, STMN4, NPL, REPS2, SLC6A14, SLC25A23, ASB4, CHAF1A, PARP14, GPR35, ECH1, USP15, TMEM143, DENND4B,
MTHFD1L, CASKIN2, NARF, LIME1, ERP44, EMC9, ESS2, DAZAP2, KLHL18, RAB23, PACC1, EFEMP2, KRT31, POLR1G, TIMCC, STXBP6, CHD2, SLC26A1, BOK, SIRT3, SEPTIN7, CAAP1, CALB1, SHROOM1, LIN9,
CYB5D2, CTPS2, ALOX12B, POC1A, CFTR, NKAIN1, VSTM4, FGD6, CELSR3, RING1, LCMT1, DHRS11, MB, RAB7B, ACKR5, NOX4, MEX3D, VWA2, PES1, D2HGDH, TRIM27, FKBP3, FZD2, ALDH1A2, CALHM2,
E2F1, SFN, N4BP2L2, APOOL, ZBP1, ARMCX6, THAP12, JARID2, TSC1

Low expression (147):
- LRRC36 (leucine rich repeat containing 36)
- CD8A (CD8 subunit alpha)
- QRICH1 (glutamine rich 1)
- KHNYN (KH and NYN domain containing)
- NUP188 (nucleoporin 188)
- LMTK2 (lemur tail kinase 2)
- CDKN2A (cyclin dependent kinase inhibitor 2A)
- MED20 (mediator complex subunit 20)
- PDCD2L (programmed cell death 2 like)
- TRMT61A (tRNA methyltransferase 61A)
- GALR3 (galanin receptor 3)
- ABCC5 (ATP binding cassette subfamily C member 5)
- JMJD1C (jumonji domain containing 1C)
- NUDT7 (nudix hydrolase 7)
- PTRH1 (peptidyl-tRNA hydrolase 1 homolog)
- PPIL1 (peptidylprolyl isomerase like 1)
- COBLL1 (cordon-bleu WH2 repeat protein like 1)
- SMC3 (structural maintenance of chromosomes 3)
- ABTB1 (ankyrin repeat and BTB domain containing 1)
- EMX2 (empty spiracles homeobox 2)
- TP73 (tumor protein p73)
- CEP295 (centrosomal protein 295)
- TBX4 (T-box transcription factor 4)
- CLEC11A (C-type lectin domain containing 11A)
- PTPN9 (protein tyrosine phosphatase non-receptor type 9)
- TICAM2 (TIR domain containing adaptor molecule 2)
- GPATCH1 (G-patch domain containing 1)
- PIRT (phosphoinositide interacting regulator of transient receptor potential channels)
- ZNF316 (zinc finger protein 316)
- PLPBP (pyridoxal phosphate binding protein)
- DCST1 (DC-STAMP domain containing 1)
- RDH11 (retinol dehydrogenase 11)
- PIGK (phosphatidylinositol glycan anchor biosynthesis class K)
- DSC3 (desmocollin 3)
- RP2 (RP2 activator of ARL3 GTPase)
- CREG1 (cellular repressor of E1A stimulated genes 1)
- ELL2 (elongation factor for RNA polymerase II 2)
- KRT35 (keratin 35)
- PPM1H (protein phosphatase, Mg2+/Mn2+ dependent 1H)
- SDHD (succinate dehydrogenase complex subunit D)
- CD6 (CD6 molecule)
- RAVER1 (ribonucleoprotein, PTB binding 1)
- DNAH5 (dynein axonemal heavy chain 5)
- ABCG1 (ATP binding cassette subfamily G member 1)
- OXSR1 (oxidative stress responsive kinase 1)
- C19orf18 (chromosome 19 open reading frame 18)
- OPRD1 (opioid receptor delta 1)
- CEP126 (centrosomal protein 126)
- REV3L (REV3 like, DNA directed polymerase zeta catalytic subunit)
- CSNK1G3 (casein kinase 1 gamma 3)
- GPR19 (G protein-coupled receptor 19)
- PTPRM (protein tyrosine phosphatase receptor type M)
- MID1IP1 (MID1 interacting protein 1)
- FKTN (fukutin)
- NELL1 (neural EGFL like 1)
- PRKAG1 (protein kinase AMP-activated non-catalytic subunit gamma 1)
- FBXO16 (F-box protein 16)
- DSTYK (dual serine/threonine and tyrosine protein kinase)
- NDUFA2 (NADH:ubiquinone oxidoreductase subunit A2)
- KAT14 (lysine acetyltransferase 14)
- IPO8 (importin 8)
- COX20 (cytochrome c oxidase assembly factor COX20)
- MTPAP (mitochondrial poly(A) polymerase)
- BTBD2 (BTB domain containing 2)
- GAB3 (GRB2 associated binding protein 3)
- BARX1 (BARX homeobox 1)
- PTPRB (protein tyrosine phosphatase receptor type B)
- DPP8 (dipeptidyl peptidase 8)
- EEF1AKMT2 (EEF1A lysine methyltransferase 2)
- ZBTB33 (zinc finger and BTB domain containing 33)
- LRRN2 (leucine rich repeat neuronal 2)
- ZNF367 (zinc finger protein 367)
- LOC100652824
- ZNF800 (zinc finger protein 800)
- MRPL54 (mitochondrial ribosomal protein L54)
- CSAD (cysteine sulfinic acid decarboxylase)
- UBTD1 (ubiquitin domain containing 1)
- HPS1 (HPS1 biogenesis of lysosomal organelles complex 3 subunit 1)
- PLEKHM2 (pleckstrin homology and RUN domain containing M2)
- UPK1A (uroplakin 1A)
- TRAPPC8 (trafficking protein particle complex subunit 8)
- PLXNB3 (plexin B3)
- ARID5B (AT-rich interaction domain 5B)
- FBXL15 (F-box and leucine rich repeat protein 15)
- HIF1AN (hypoxia inducible factor 1 subunit alpha inhibitor)
- KIF26A (kinesin family member 26A)
- FH (fumarate hydratase)
- URB1 (URB1 ribosome biogenesis factor)
- MSRB1 (methionine sulfoxide reductase B1)
- PTPN4 (protein tyrosine phosphatase non-receptor type 4)
- R3HDM4 (R3H domain containing 4)
- GSC (goosecoid homeobox)
- CCDC88A (coiled-coil and HOOK domain protein 88A)
- TBC1D2 (TBC1 domain family member 2)
- TRPV2 (transient receptor potential cation channel subfamily V member 2)
- NDRG4 (NDRG family member 4)
- PRPF39 (pre-mRNA processing factor 39)
- LARGE1 (LARGE xylosyl- and glucuronyltransferase 1)
- TKTL1 (transketolase like 1)
- H2AJ (H2A.J histone)
- POR (cytochrome p450 oxidoreductase)
- SUPT4H1 (SPT4 homolog, DSIF elongation factor subunit)
- NLRP4 (NLR family pyrin domain containing 4)
- EHMT2 (euchromatic histone lysine methyltransferase 2)
- CDK6 (cyclin dependent kinase 6)
- HEXB (hexosaminidase subunit beta)
- NKAP (NFKB activating protein)
- PDGFB (platelet derived growth factor subunit B)
- GOLGA1 (golgin A1)
- XAF1 (XIAP associated factor 1)
- RABGAP1 (RAB GTPase activating protein 1)
- BRD2 (bromodomain containing 2)
- ITSN2 (intersectin 2)
- CACNA2D4 (calcium voltage-gated channel auxiliary subunit alpha2delta 4)
- ACY1 (aminoacylase 1)
- TPRG1 (tumor protein p63 regulated 1)
- UXS1 (UDP-glucuronate decarboxylase 1)
- POFUT4 (protein O-fucosyltransferase 4)
- METTL1 (methyltransferase 1, tRNA methylguanosine)
- UBR1 (ubiquitin protein ligase E3 component n-recognin 1)
- COPS8 (COP9 signalosome subunit 8)
- CTTN (cortactin)
- METTL3 (methyltransferase 3, N6-adenosine-methyltransferase complex catalytic subunit)
- BCAS2 (BCAS2 pre-mRNA processing factor)
- CLPP (caseinolytic mitochondrial matrix peptidase proteolytic subunit)
- NET1 (neuroepithelial cell transforming 1)
- ROBO3 (roundabout guidance receptor 3)
- SLC5A7 (solute carrier family 5 member 7)
- TRAPPC14 (trafficking protein particle complex subunit 14)
- IFT88 (intraflagellar transport 88)
- CEP20 (centrosomal protein 20)
- GTF2A1 (general transcription factor IIA subunit 1)
- AASDHPPT (aminoadipate-semialdehyde dehydrogenase-phosphopantetheinyl transferase)
- LRRIQ1 (leucine rich repeats and IQ motif containing 1)
- OPHN1 (oligophrenin 1)
- GMEB2 (glucocorticoid modulatory element binding protein 2)
- MGAT2 (alpha-1,6-mannosyl-glycoprotein 2-beta-N-acetylglucosaminyltransferase)
- RIPOR1 (RHO family interacting cell polarization regulator 1)
- CREBBP (CREB binding lysine acetyltransferase)
- RUFY1 (RUN and FYVE domain containing 1)
- ATXN2 (ataxin 2)
- AKAP7 (A-kinase anchoring protein 7)
- NFE2L1 (NFE2 like bZIP transcription factor 1)
- CC2D1B (coiled-coil and C2 domain containing 1B)
- KRT12 (keratin 12)
- ZDHHC21 (zDHHC palmitoyltransferase 21)
- MRPS18A (mitochondrial ribosomal protein S18A)

Set: lateral mammillary nucleus
A component of the mammillary body. (BRENDA Tissue and Enzyme Source Ontology, BTO_0004009)
